Organism: Homo sapiens
Source: Human Protein Atlas

Genes (328):
- A1CF (APOBEC1 complementation factor): (cell type enhanced, 160.3 nCPM)
- ABCC8: (cell type enhanced, 264.2 nCPM)
- ABHD15: (cell type enhanced, 31.1 nCPM)
- ACLY: (cell type enhanced, 201.0 nCPM)
- ACTL6B: (group enriched, 17.5 nCPM)
- ADAMTSL2: (cell type enhanced, 21.0 nCPM)
- AKAIN1: (cell type enhanced, 19.2 nCPM)
- ALDH1A1: (cell type enhanced, 684.9 nCPM)
- ALPK3: (cell type enhanced, 110.5 nCPM)
- AMER3 (APC membrane recruitment protein 3): (cell type enhanced, 11.0 nCPM)
- ANKRD34C: (cell type enhanced, 1.8 nCPM)
- APCDD1L: (cell type enhanced, 14.6 nCPM)
- APLP1: (cell type enhanced, 175.9 nCPM)
- ARFGEF3 (ARFGEF family member 3): (cell type enhanced, 489.5 nCPM)
- ARX: (cell type enhanced, 64.2 nCPM)
- ASCL1: (cell type enhanced, 24.8 nCPM)
- ASPHD1: (cell type enhanced, 86.7 nCPM)
- ATAD3C: (cell type enhanced, 21.5 nCPM)
- BEX1: (cell type enhanced, 533.2 nCPM)
- BEX2: (cell type enhanced, 220.9 nCPM)
- BEX5: (cell type enhanced, 61.7 nCPM)
- BMP5: (cell type enhanced, 70.4 nCPM)
- BTBD17: (cell type enhanced, 7.5 nCPM)
- C14orf132: (cell type enhanced, 72.1 nCPM)
- C1QL1: (cell type enhanced, 81.7 nCPM)
- C2CD4A: (group enriched, 242.6 nCPM)
- C2CD4B: (cell type enhanced, 295.6 nCPM)
- CABP7: (cell type enhanced, 10.2 nCPM)
- CACNA1A: (cell type enhanced, 858.9 nCPM)
- CACNA1D: (cell type enhanced, 487.9 nCPM)
- CACNA2D2: (cell type enhanced, 51.0 nCPM)
- CADPS: (cell type enhanced, 750.2 nCPM)
- CALCA: (group enriched, 46.3 nCPM)
- CALCB: (cell type enhanced, 26.5 nCPM)
- CALY: (cell type enhanced, 256.7 nCPM)
- CAMK2N2: (cell type enhanced, 34.6 nCPM)
- CARMIL2: (cell type enhanced, 8.2 nCPM)
- CCDC184: (cell type enhanced, 15.3 nCPM)
- CCDC92B: (cell type enhanced, 14.1 nCPM)
- CD8B2: (cell type enhanced, 1.2 nCPM)
- CD99: (cell type enhanced, 1384.3 nCPM)
- CDH10: (cell type enhanced, 96.9 nCPM)
- CDH22: (cell type enhanced, 29.3 nCPM)
- CDK5R2: (cell type enhanced, 62.5 nCPM)
- CELF3: (cell type enhanced, 36.4 nCPM)
- CELSR3: (cell type enhanced, 12.5 nCPM)
- CEP15 (centrosomal protein 15): (cell type enhanced, 98.8 nCPM)
- CERKL: (cell type enhanced, 39.1 nCPM)
- CFC1 (cryptic, EGF-CFC family member 1): (cell type enhanced, 55.6 nCPM)
- CHGB: (cell type enhanced, 3423.3 nCPM)
- CHRM4: (cell type enhanced, 5.8 nCPM)
- CHRNB2: (cell type enhanced, 8.3 nCPM)
- CIROZ: (group enriched, 34.2 nCPM)
- CNIH2: (cell type enhanced, 107.8 nCPM)
- CPE: (cell type enhanced, 2923.3 nCPM)
- CPLX1: (cell type enhanced, 37.6 nCPM)
- CPLX2: (cell type enhanced, 122.5 nCPM)
- CRH (corticotropin releasing hormone): (group enriched, 148.3 nCPM)
- CRYBA2 (crystallin beta A2): (group enriched, 1063.7 nCPM)
- DEPP1: (cell type enhanced, 283.0 nCPM)
- DIRAS3: (cell type enhanced, 32.3 nCPM)
- DNAJC12: (cell type enhanced, 390.4 nCPM)
- DUSP26: (cell type enhanced, 51.5 nCPM)
- EDARADD: (cell type enhanced, 71.9 nCPM)
- EDIL3: (cell type enhanced, 322.7 nCPM)
- EEF1A2: (cell type enhanced, 167.5 nCPM)
- EFCAB8: (cell type enhanced, 8.4 nCPM)
- EFNB3: (cell type enhanced, 10.0 nCPM)
- EGFL7: (cell type enhanced, 119.7 nCPM)
- EGR4: (cell type enhanced, 9.9 nCPM)
- ELAPOR1: (cell type enhanced, 392.9 nCPM)
- ELAVL4: (cell type enhanced, 119.6 nCPM)
- EML5: (cell type enhanced, 250.5 nCPM)
- ENSG00000256825: (cell type enhanced, 9.0 nCPM)
- ENSG00000267561: (cell type enhanced, 2.1 nCPM)
- ENSG00000268133: (cell type enhanced, 2.1 nCPM)
- EPHA8: (cell type enhanced, 4.3 nCPM)
- ERO1B: (cell type enhanced, 742.5 nCPM)
- EVA1A: (cell type enhanced, 63.1 nCPM)
- F10: (cell type enhanced, 287.8 nCPM)
- FAM131C: (cell type enhanced, 15.3 nCPM)
- FAP: (group enriched, 213.1 nCPM)
- FBLL1: (cell type enhanced, 15.3 nCPM)
- FFAR1: (cell type enriched, 34.2 nCPM)
- FFAR3: (cell type enhanced, 2.5 nCPM)
- FOXA2: (cell type enhanced, 66.9 nCPM)
- FRMPD3: (cell type enhanced, 61.1 nCPM)
- G6PC2: (cell type enhanced, 1.8 nCPM)
- GAD2 (glutamate decarboxylase 2): (cell type enhanced, 547.0 nCPM)
- GC: (cell type enhanced, 617.9 nCPM)
- GCG: (cell type enriched, 80427.5 nCPM)
- GCH1: (cell type enhanced, 241.8 nCPM)
- GCK: (cell type enhanced, 55.9 nCPM)
- GHSR: (cell type enhanced, 3.6 nCPM)
- GIPR (gastric inhibitory polypeptide receptor): (cell type enhanced, 54.0 nCPM)
- GJA3: (cell type enhanced, 5.2 nCPM)
- GJD2: (cell type enhanced, 15.6 nCPM)
- GLP1R: (cell type enhanced, 23.3 nCPM)
- GLRA3: (cell type enhanced, 26.8 nCPM)
- GLYATL3: (cell type enhanced, 1.5 nCPM)
- GNAS: (cell type enhanced, 6202.3 nCPM)
- GNG4: (cell type enhanced, 90.3 nCPM)
- GOLGA7B: (cell type enhanced, 28.6 nCPM)
- GOLT1A (golgi transport 1A): (cell type enhanced, 53.9 nCPM)
- GPC6: (cell type enhanced, 908.7 nCPM)
- GPR119: (group enriched, 31.6 nCPM)
- GPR3: (cell type enhanced, 3.3 nCPM)
- GPR42: (cell type enhanced, 1.4 nCPM)
- GPRIN1: (cell type enhanced, 11.0 nCPM)
- GRAMD4: (cell type enhanced, 127.3 nCPM)
- GRIA3: (cell type enhanced, 266.5 nCPM)
- GRM4: (cell type enhanced, 47.9 nCPM)
- HECW2: (cell type enhanced, 285.7 nCPM)
- HMGCLL1: (cell type enhanced, 180.1 nCPM)
- HS6ST3: (cell type enhanced, 1236.4 nCPM)
- HSD17B12: (cell type enhanced, 429.4 nCPM)
- HTR1F: (cell type enhanced, 277.2 nCPM)
- IAPP: (cell type enriched, 1972.9 nCPM)
- IGFBPL1: (cell type enhanced, 21.0 nCPM)
- IGSF22: (cell type enhanced, 14.1 nCPM)
- INA: (cell type enhanced, 66.9 nCPM)
- INHBA: (cell type enhanced, 127.0 nCPM)
- INS: (cell type enriched, 83209.9 nCPM)
- INS-IGF2: (cell type enriched, 38.1 nCPM)
- INSM1: (cell type enhanced, 85.1 nCPM)
- IRX2: (cell type enhanced, 194.4 nCPM)
- ISL1: (cell type enhanced, 194.0 nCPM)
- KCNA5 (potassium voltage-gated channel subfamily A member 5): (cell type enhanced, 23.2 nCPM)
- KCNB2: (cell type enhanced, 560.3 nCPM)
- KCNH6: (cell type enhanced, 27.6 nCPM)
- KCNJ6: (cell type enhanced, 359.1 nCPM)
- KCNJ8: (cell type enhanced, 21.2 nCPM)
- KCNK10: (cell type enhanced, 24.2 nCPM)
- KCNK16: (cell type enriched, 80.9 nCPM)
- KCNK17: (cell type enhanced, 38.2 nCPM)
- KCNK3: (cell type enhanced, 89.4 nCPM)
- KCTD12: (cell type enhanced, 170.3 nCPM)
- KIAA0319: (cell type enhanced, 91.4 nCPM)
- KIAA1549L: (cell type enhanced, 82.1 nCPM)
- KIF1A: (cell type enhanced, 129.2 nCPM)
- KIRREL2: (cell type enhanced, 11.5 nCPM)
- LHFPL4: (cell type enhanced, 72.8 nCPM)
- LINGO2: (cell type enhanced, 684.8 nCPM)
- LMO1: (cell type enhanced, 53.1 nCPM)
- LOXL4: (cell type enhanced, 67.8 nCPM)
- LRRC10B: (cell type enhanced, 32.8 nCPM)
- LRRC24: (cell type enhanced, 34.5 nCPM)
- MAFA: (cell type enhanced, 53.7 nCPM)
- MAFB: (cell type enhanced, 192.9 nCPM)
- MAMLD1: (cell type enhanced, 103.1 nCPM)
- MANEAL: (cell type enhanced, 19.2 nCPM)
- MAPK8IP1: (cell type enhanced, 38.5 nCPM)
- MAPK8IP2: (cell type enhanced, 42.0 nCPM)
- MARCHF4: (cell type enhanced, 71.4 nCPM)
- MBOAT4: (group enriched, 40.8 nCPM)
- MCHR1: (cell type enhanced, 8.0 nCPM)
- MEIS3: (cell type enhanced, 36.6 nCPM)
- MNX1: (cell type enhanced, 53.8 nCPM)
- MRAP2: (cell type enhanced, 52.0 nCPM)
- MRGPRE: (cell type enhanced, 2.2 nCPM)
- MSANTD1: (cell type enhanced, 13.4 nCPM)
- MTMR7: (cell type enhanced, 188.6 nCPM)
- MXRA7: (cell type enhanced, 120.9 nCPM)
- MYO3A (myosin IIIA): (cell type enhanced, 263.1 nCPM)
- NANOS1: (cell type enhanced, 18.3 nCPM)
- NAT14: (cell type enhanced, 46.5 nCPM)
- NECAB2: (cell type enhanced, 16.9 nCPM)
- NEFM (neurofilament medium chain): (cell type enhanced, 58.5 nCPM)
- NICOL1: (cell type enhanced, 404.3 nCPM)
- NKX2-2: (group enriched, 71.0 nCPM)
- NKX6-1: (cell type enhanced, 40.9 nCPM)
- NOL4: (cell type enhanced, 397.4 nCPM)
- NPAS4: (cell type enhanced, 11.1 nCPM)
- NPC1L1: (cell type enhanced, 14.7 nCPM)
- NPM2: (cell type enhanced, 25.5 nCPM)
- NPTX2: (group enriched, 114.5 nCPM)
- NR0B1: (cell type enhanced, 20.7 nCPM)
- OPRD1: (cell type enhanced, 9.3 nCPM)
- OTOGL: (cell type enhanced, 28.2 nCPM)
- P4HTM: (cell type enhanced, 150.2 nCPM)
- PAK3: (cell type enhanced, 827.2 nCPM)
- PALS2: (cell type enhanced, 208.8 nCPM)
- PAPPA2: (cell type enhanced, 312.5 nCPM)
- PAPSS2: (cell type enhanced, 508.5 nCPM)
- PAX6: (cell type enhanced, 618.8 nCPM)
- PCDH17: (cell type enhanced, 263.9 nCPM)
- PCDHA1: (cell type enhanced, 2.6 nCPM)
- PCDHB3: (cell type enhanced, 2.6 nCPM)
- PCDHB4: (cell type enhanced, 12.4 nCPM)
- PCSK1: (group enriched, 187.7 nCPM)
- PCSK1N: (cell type enhanced, 2847.0 nCPM)
- PCSK2: (cell type enhanced, 902.6 nCPM)
- PDE3B: (cell type enhanced, 463.1 nCPM)
- PDX1: (cell type enhanced, 18.4 nCPM)
- PEG10: (cell type enhanced, 425.3 nCPM)
- PELI3: (cell type enhanced, 19.9 nCPM)
- PEMT (phosphatidylethanolamine N-methyltransferase): (cell type enhanced, 231.8 nCPM)
- PLCXD3: (cell type enhanced, 325.5 nCPM)
- PNMA2: (cell type enhanced, 58.8 nCPM)
- POPDC3: (cell type enhanced, 22.9 nCPM)
- POU6F2: (cell type enhanced, 198.9 nCPM)
- PPP1R1A: (group enriched, 210.4 nCPM)
- PPY: (cell type enriched, 1835.2 nCPM)
- PRRT1B (proline rich transmembrane protein 1B): (cell type enhanced, 8.9 nCPM)
- PSD: (cell type enhanced, 53.4 nCPM)
- PTGDR2: (cell type enhanced, 2.6 nCPM)
- PTPRN: (cell type enhanced, 617.8 nCPM)
- PTPRN2: (cell type enhanced, 538.8 nCPM)
- PTPRT: (cell type enhanced, 366.7 nCPM)
- QDPR: (cell type enhanced, 174.6 nCPM)
- QPCT: (group enriched, 280.8 nCPM)
- RAB39A: (cell type enhanced, 37.8 nCPM)
- RAB39B: (cell type enhanced, 18.6 nCPM)
- RAB3B: (cell type enhanced, 269.9 nCPM)
- RAB3C: (cell type enhanced, 160.7 nCPM)
- RADX: (cell type enhanced, 44.8 nCPM)
- RAP1GAP2: (cell type enhanced, 385.9 nCPM)
- RASGRF1: (cell type enhanced, 40.8 nCPM)
- REM2: (cell type enhanced, 7.5 nCPM)
- RFPL2: (cell type enhanced, 4.2 nCPM)
- RFX6: (group enriched, 306.7 nCPM)
- RGS17: (cell type enhanced, 188.4 nCPM)
- RGS4: (cell type enhanced, 146.2 nCPM)
- RGS7: (cell type enhanced, 692.4 nCPM)
- RIMBP2: (cell type enhanced, 234.4 nCPM)
- RIMS2: (cell type enhanced, 1181.8 nCPM)
- RIPPLY2: (cell type enhanced, 19.2 nCPM)
- RIPPLY3 (ripply transcriptional repressor 3): (cell type enhanced, 3.9 nCPM)
- RNF228: (cell type enhanced, 3.4 nCPM)
- RSAD2: (cell type enhanced, 64.1 nCPM)
- RTL5: (cell type enhanced, 18.2 nCPM)
- RTN1: (cell type enhanced, 324.7 nCPM)
- RTN4RL2: (cell type enhanced, 8.9 nCPM)
- RUNDC3A: (cell type enhanced, 33.1 nCPM)
- SALL4: (cell type enhanced, 7.7 nCPM)
- SAMD11: (cell type enhanced, 72.1 nCPM)
- SAMD3 (sterile alpha motif domain containing 3): (cell type enhanced, 227.9 nCPM)
- SAMD5: (cell type enhanced, 311.1 nCPM)
- SBK2: (group enriched, 3.1 nCPM)
- SCG2: (cell type enhanced, 2077.8 nCPM)
- SCG3: (cell type enhanced, 704.9 nCPM)
- SDK1 (sidekick cell adhesion molecule 1): (cell type enhanced, 1076.1 nCPM)
- SEC11C (SEC11 homolog C, signal peptidase complex subunit): (cell type enhanced, 472.0 nCPM)
- SEMA3E: (cell type enhanced, 105.4 nCPM)
- SEPTIN3: (cell type enhanced, 23.2 nCPM)
- SEZ6: (cell type enhanced, 20.3 nCPM)
- SEZ6L: (cell type enhanced, 183.2 nCPM)
- SEZ6L2: (cell type enhanced, 288.7 nCPM)
- SH3GL2: (cell type enhanced, 199.8 nCPM)
- SHISAL1: (cell type enhanced, 5.2 nCPM)
- SHISAL2B: (cell type enriched, 98.6 nCPM)
- SIM1: (cell type enhanced, 92.9 nCPM)
- SLC12A5: (cell type enhanced, 34.8 nCPM)
- SLC18A2: (cell type enhanced, 59.1 nCPM)
- SLC22A17 (solute carrier family 22 member 17): (cell type enhanced, 210.1 nCPM)
- SLC29A4: (cell type enhanced, 66.3 nCPM)
- SLC30A8: (cell type enriched, 664.9 nCPM)
- SLC35F3: (cell type enhanced, 552.9 nCPM)
- SLC35F4 (solute carrier family 35 member F4): (cell type enhanced, 239.9 nCPM)
- SLC6A17: (cell type enhanced, 35.6 nCPM)
- SLC7A14: (cell type enhanced, 62.0 nCPM)
- SLC7A2: (cell type enhanced, 621.3 nCPM)
- SLC8A2 (solute carrier family 8 member A2): (cell type enhanced, 22.2 nCPM)
- SMIM28: (cell type enhanced, 1.0 nCPM)
- SMIM32: (group enriched, 17.1 nCPM)
- SMOC1: (cell type enhanced, 206.9 nCPM)
- SNAP25: (cell type enhanced, 372.8 nCPM)
- SNTG1: (cell type enhanced, 534.2 nCPM)
- SOCS1: (cell type enhanced, 182.5 nCPM)
- SPRED3: (cell type enhanced, 31.1 nCPM)
- SST: (group enriched, 8515.8 nCPM)
- SSTR1: (cell type enhanced, 24.5 nCPM)
- SSTR3: (cell type enhanced, 16.1 nCPM)
- ST8SIA3: (cell type enhanced, 60.4 nCPM)
- STK32B: (cell type enhanced, 127.7 nCPM)
- STMN2: (cell type enhanced, 165.2 nCPM)
- STX1A: (cell type enhanced, 93.5 nCPM)
- SYN1: (cell type enhanced, 14.7 nCPM)
- SYNGR4: (cell type enhanced, 48.7 nCPM)
- SYNPO: (cell type enhanced, 92.1 nCPM)
- SYP (synaptophysin): (cell type enhanced, 108.6 nCPM)
- SYT13: (cell type enhanced, 52.8 nCPM)
- SYT14: (cell type enhanced, 179.3 nCPM)
- SYT16: (cell type enhanced, 79.1 nCPM)
- SYT4: (cell type enhanced, 132.7 nCPM)
- SYT5: (cell type enhanced, 91.0 nCPM)
- SYT7 (synaptotagmin 7): (cell type enhanced, 141.1 nCPM)
- TAGLN3: (cell type enhanced, 34.2 nCPM)
- TCEAL2 (transcription elongation factor A like 2): (cell type enhanced, 91.5 nCPM)
- TCEAL5: (cell type enhanced, 18.4 nCPM)
- TLL2: (cell type enhanced, 13.4 nCPM)
- TM4SF4: (cell type enhanced, 425.6 nCPM)
- TMEM132D: (cell type enhanced, 753.7 nCPM)
- TMEM151A: (cell type enhanced, 7.5 nCPM)
- TMEM163: (cell type enhanced, 346.2 nCPM)
- TMEM176A: (cell type enhanced, 195.7 nCPM)
- TMEM176B: (cell type enhanced, 316.1 nCPM)
- TMEM178B: (cell type enhanced, 459.5 nCPM)
- TMEM196: (cell type enhanced, 82.2 nCPM)
- TMEM198: (cell type enhanced, 14.4 nCPM)
- TMEM200A: (cell type enhanced, 62.4 nCPM)
- TMEM236: (cell type enhanced, 128.9 nCPM)
- TMEM61: (cell type enhanced, 42.1 nCPM)
- TMEM63C: (cell type enhanced, 17.5 nCPM)
- TMEM74B: (cell type enhanced, 13.2 nCPM)
- TMEM86B: (cell type enhanced, 16.2 nCPM)
- TMOD1 (tropomodulin 1): (cell type enhanced, 406.3 nCPM)
- TMSB15B: (cell type enhanced, 11.0 nCPM)
- TRPC4: (cell type enhanced, 56.3 nCPM)
- TSPAN2: (cell type enhanced, 84.8 nCPM)
- TTR: (group enriched, 53364.3 nCPM)
- TUNAR: (cell type enhanced, 47.5 nCPM)
- TUSC3: (cell type enhanced, 402.2 nCPM)
- UBE2QL1: (cell type enhanced, 59.0 nCPM)
- UNC13A: (cell type enhanced, 126.6 nCPM)
- UNC5CL (unc-5 family C-terminal like): (cell type enhanced, 16.1 nCPM)
- USH1C: (cell type enhanced, 69.2 nCPM)
- VGF: (cell type enriched, 910.9 nCPM)
- VLDLR: (cell type enhanced, 95.7 nCPM)
- VSTM2A: (cell type enhanced, 5.0 nCPM)
- VSTM2L: (cell type enhanced, 65.4 nCPM)
- VWA5B2 (von Willebrand factor A domain containing 5B2): (cell type enhanced, 65.6 nCPM)
- VWC2L: (cell type enhanced, 40.9 nCPM)
- WNT4: (cell type enhanced, 224.2 nCPM)
- XKR7: (cell type enhanced, 10.0 nCPM)
- ZCCHC18: (cell type enhanced, 5.5 nCPM)
- ZNF395 (zinc finger protein 395): (cell type enhanced, 78.8 nCPM)
- ZNF761: (cell type enhanced, 46.8 nCPM)

Gene class: Elevated expression in Pancreatic islet cells (cell type)
